steatocystoma multiplex
Xenopus tropicalis, Alliance of Genome Resources disease annotations

A sebaceous gland disease characterized by the presence of multiple benign sebaceous cysts that has material basis in heterozygous mutation in the KRT17 gene on chromosome 17q21.2.

Identifier: DOID:0111556
Synonyms: multiple sebaceous cyst; multiple sebaceous cysts
Parent terms: is a pachyonychia congenita; is a sebaceous gland disease
Evidence codes: IEA electronic annotation

Associated genes (1):
- krt17 (keratin 17): implicated via orthology, IEA based on KRT17 (Hsa)
